Gene list: Olfactory Epithelial Cells
Species: Homo sapiens
Database: Enrichr library PanglaoDB Augmented 2021
Set type: marker genes of a cell type
Resource: https://panglaodb.se/

Genes (226):
STXBP1, HOMER2, PTPRU, CARNS1, MAPK8IP1, GADL1, DNAJB14, CFAP90, CMIP, IFT22, ARL3, FAXC, CNGA2, RARG, KIFBP, GNG13, CLSTN2, CLSTN1, SEZ6L2, ARHGAP39, CCDC28B, RTP2, PRR36, OMP, TMEM231,
ARL6, CERS5, EBF3, MORN4, SMIM10L2B, ANO2, SLC4A3, MPP2, SYBU, CALB2, MAPKAP1, MORN5, IFT140, CKB, SPEF2, FSTL5, CFAP263, ATF5, MYCBP, CCDC184, CYB561, LRRC73, LRRIQ1, MEIG1, RD3,
CLGN, LRRC10B, CEP170B, MAPK8IP2, LINGO1, DNAI1, CFAP126, KIF9, CCDC74B, PCDHAC2, TTC9, RNF220, NGRN, LRP11, RETREG1, MAP2, TTC5, AGAP1, ARFGEF3, CWC22, PDE1C, EBF2, GOLGA7B, SRRM3, S100A5,
TSTD1, DCDC2, NQO1, ABHD16A, FAM229B, DUSP14, TESC, IFT74, MAP6, SCN4B, KLHDC9, NAT14, METRN, SCAMP5, DNER, HSPA12A, PACRG, SGPL1, PCLO, TMEM9, SH3GLB2, RSPH1, FAM81A, WDR54, OSCP1,
FETUB, NME5, RNF121, RAB3B, ACBD7, CBX4, KCTD1, WDFY1, PTPRF, CPE, VPS37D, TTLL3, FGF12, C2CD4C, SIAH2, CDK5R2, LRRC45, EML2, CADM4, IFT43, DBNDD1, CIMAP3, NXNL2, H2BC21, ATP9A,
EPB41L4B, PCOLCE2, EFCAB10, IFT54, FAIM, RIIAD1, ELMOD3, VSTM2L, SPEF1, ACSM4, LMAN2L, CFAP43, IMPDH1, SLC16A11, NRG1, CACNB3, MARK1, TMEM107, TMEM59L, AK1, EFNB3, CASP6, TRIM2, ABHD3, CDKL2,
MAPRE3, FLRT1, CTXN1, TOLLIP, CNTN4, LRRC49, ASIC1, GNAL, NCS1, APLP1, BORCS7, NDRG4, RIC8B, RTP1, TSNAXIP1, THEM6, CIBAR2, CNPPD1, EPN2, CSPG5, TTC21A, CELSR2, ACSL6, CFAP52, CARTPT,
MAPK15, TRIM66, PIERCE1, SPA17, GRAMD1C, SPOCK1, SCN9A, RNF128, HPCA, B4GAT1, EFNA5, SYT7, MLF1, B9D1, CLDN9, DDR1, ORMDL3, PDE4A, ADGRB2, GFY, CTXN3, ENDOD1, JAKMIP1, EPB41L1, TMEM178A,
CAP2, GPC1, KCNC4, PKIB, PFN2, MEIS3, PPP1R14C, CASKIN1, DUSP8, MATCAP2, MANEA, FAM131C, MACROD1, STOML3, ZBBX, NYAP1, SPTBN4, SRCIN1, NRSN2, KCNA5, EFNA3, CNGA4, KLHL5, STOM, LARP6,
SPTBN2
